Organism: Gallus gallus
Source: Gene Ontology annotations
Aspect: biological process
Evidence codes: IBA biological aspect of ancestor; IEA electronic annotation; ISS sequence or structural similarity

Genes annotated directly (2):
- CHMP7 (charged multivesicular body protein 7): involved in, IEA; ISS
- PIK3R4 (phosphoinositide-3-kinase regulatory subunit 4): involved in, IEA; IBA

Genes annotated directly: involved in, IBA (6):
BECN1, CHMP1A, CHMP1B, CHMP2A, CHMP2B, CHMP3

Further genes annotated to more specific terms (9):
CHMP5 CHMP4C CHMP4B VTA1 VPS36 CHMP6 PTPN23 STAM SNF8

GO term: late endosome to vacuole transport
The directed movement of substances from late endosomes to the vacuole. In yeast, after transport to the prevacuolar compartment, endocytic content is delivered to the late endosome and on to the vacuole. This pathway is analogous to endosome to lysosome transport.
Identifier: GO:0045324
Parent terms: is a vacuolar transport; is a vesicle-mediated transport
Child terms with annotated genes: late endosome to vacuole transport via multivesicular body sorting pathway (10)
